# dGTP catabolic process

Organism: Canis lupus familiaris
Source: Gene Ontology annotations
Aspect: biological process
Evidence codes: IBA biological aspect of ancestor; IEA electronic annotation

The chemical reactions and pathways resulting in the breakdown of dGTP, guanosine triphosphate.

Genes annotated directly (2):
- NUDT15 (nudix hydrolase 15): involved in, IBA; IEA
- SAMHD1 (SAM and HD domain containing deoxynucleoside triphosphate triphosphohydrolase 1): involved in, IBA; IEA

Identifier: GO:0006203
Synonyms: dGTP breakdown; dGTP catabolism; dGTP degradation
Parent terms: is a purine deoxyribonucleotide catabolic process; is a deoxyribonucleoside triphosphate catabolic process; is a purine deoxyribonucleoside triphosphate catabolic process; is a dGTP metabolic process
